Corneal Graft Rejection
Rattus norvegicus, Rat Genome Database disease ontology annotations

A process in which a transplant recipient's immune system attacks the transplanted cornea. Each layer of the cornea can undergo rejection, endothelial rejection being the most severe form.

Identifier: DOID:9003223
Synonyms: corneal transplant rejection
Parent terms: is a corneal disease; is a Transplant Rejection
Evidence codes: IEP expression pattern; IMP mutant phenotype; ISO sequence orthology

Genes annotated directly (4):
- Cd274 (CD274 molecule): treatment, IMP PMID:22300371
- Cd4 (Cd4 molecule): treatment, IMP PMID:1358194
- Il1rn (interleukin 1 receptor antagonist): ISO PMID:23723965
- Tlr2 (toll-like receptor 2): treatment, IEP PMID:21918429
